# MED17 (mediator complex subunit 17)

Organism: Homo sapiens
Source: RegNetwork

Targets (6):
- MED19 (mediator complex subunit 19)
- MED22 (mediator complex subunit 22)
- MED30 (mediator complex subunit 30)
- MED8 (mediator complex subunit 8)
- TP53 (tumor protein p53)
- USP49 (ubiquitin specific peptidase 49)
